Set: GOBP_SULFUR_COMPOUND_BIOSYNTHETIC_PROCESS
Species: Mus musculus
Database: MSigDB 2026.2.Mm, GO biological process
Description: sulfur compound biosynthetic process
Exact source: GO:0044272

Members (105):
Acsl6, Pdha1, Mat2b, Slc1a2, Ado, Hagh, Acss2, Papss1, Gclm, Elovl5, Acot7, Dip2a, Pgk1, Dlat, Pcca, Mettl16, Gstp3, Ggt1, Gstm1, Elovl4, Papss2, Thtpa, Elovl1, Pdhb, Snca,
Ppcs, Gss, Acsl4, Nfe2l2, Gsta1, Elovl3, Gclc, Pdha2, Lias, Mtrr, Lipt2, Nit2, Mthfr, Fmo6, Acaca, Cbs, Pdk1, Slc19a2, Cdo1, Pank4, Slc25a16, Ogdh, Mat2a, Mtr, Mpc2,
Dcakd, Gstp1, Bckdk, Csad, Dld, Acsl1, Pdp1, Coasy, Ppcdc, Fmo3, Pdk4, Ggt5, Cacna1a, Slc1a1, Pdk2, Pank3, Fasn, Pdk3, Mpst, Slc19a3, Acacb, Fmo1, Pank1, Slc25a42, Acly,
Tpk1, Lrrc58, Pank2, Cryaa, Mthfd1, Acsl5, Sirt4, Gstp2, Mcee, Acat1, Elovl7, Bhmt2, Dlst, Acss1, Gcdh, Slc25a19, Vdac1, Eif2ak3, Bhmt, Mpc1, Mlycd, Cth, Pdpr, Mmut, Elovl6,
Pdhx, Slc7a11, Sp1, Mat1a, Mgst2
